# HTR1D

Organism: Homo sapiens
Source: Harmonizome dataset Pathway Commons Protein-Protein Interactions
Set type: interacting protein
Association: protein-protein associations from low-throughput or high-throughput protein-protein interaction data
Measurement: association by data aggregation

5-hydroxytryptamine (serotonin) receptor 1D, G protein-coupled.  (NCBI Entrez Gene Database, 3352)

Genes (18):
S1PR1, SNAP23, VAMP8, GRK7, GRK2, GRK5, GRK3, HTR1B, SNAP29, VAMP2, VAMP1, GRK6, STX3, VAMP3, SNAP25, GRK1, GRK4, HTR1A

Link: http://www.ncbi.nlm.nih.gov/gene/3352
